GOMF_TRANSMEMBRANE_RECEPTOR_PROTEIN_KINASE_ACTIVITY
Homo sapiens, MSigDB 2026.2.Hs, GO molecular function

transmembrane receptor protein kinase activity

Exact source: GO:0019199

Members (78):
EPHB3, NTRK2, FLT3, FGFR3, FGFRL1, NRP1, TGFBR3, EPHA5, ACVR1B, MET, INSR, INSRR, ALK, EFEMP1, ACVR2A, MST1R, NTRK3, TGFBR1, EPHA3, MERTK, FLT1, TEK, EPHB4, EPHA4, AMHR2,
EPHA7, EFNB3, FGFR2, HJV, EPHA8, AXL, RET, ERBB2, FLT4, LTBP1, EPHB6, PDGFRB, TGFBR2, ACVR1C, TIE1, KIT, BMPR2, KDR, IGF1R, EPHA1, MUSK, EPHA10, PDGFRL, BMPR1A, FGFR4,
TYRO3, NTRK1, LTK, EPHB2, FGFR1, ROR2, PDGFRA, CSF1R, SOSTDC1, EFNA4, NRP2, EPHB1, ACVR2B, CRIM1, DDR2, LTBP4, DDR1, EGFR, TGFBR3L, ERBB4, EPHA2, ROR1, ACVR1, BMPR1B, EFNA3,
ROS1, ACVRL1, EPHA6
